Relations of Homo sapiens RAP2A in MSigDB transcription factor motif sets, through Pathway Commons

RAP2A has its expression controlled by LEF1; MAZ; POU3F1; STAT5B.